Organism: Homo sapiens
Source: Harmonizome dataset GeneSigDB Published Gene Signatures
Set type: PubMedID
Association: gene-PubMedID associations by PubMedID of publication reporting gene signature
Measurement: association by data aggregation

Genes (47):
- ADAM17 (ADAM metallopeptidase domain 17)
- AQP2 (aquaporin 2)
- CCL21 (C-C motif chemokine ligand 21)
- CCN5 (cellular communication network factor 5)
- CD44 (CD44 molecule (IN blood group))
- CEACAM1 (CEA cell adhesion molecule 1)
- COL1A2 (collagen type I alpha 2 chain)
- CXCL1 (C-X-C motif chemokine ligand 1)
- CXCL12 (C-X-C motif chemokine ligand 12)
- CXCL9 (C-X-C motif chemokine ligand 9)
- CYB5R4 (cytochrome b5 reductase 4)
- DES (desmin)
- DXO (decapping exoribonuclease)
- EGFR (epidermal growth factor receptor)
- FGA (fibrinogen alpha chain)
- FGF13 (fibroblast growth factor 13)
- FGF2 (fibroblast growth factor 2)
- FOLR1 (folate receptor alpha)
- FOS (Fos proto-oncogene, AP-1 transcription factor subunit)
- GJA4 (gap junction protein alpha 4)
- ICAM1 (intercellular adhesion molecule 1)
- IFNGR1 (interferon gamma receptor 1)
- IL15 (interleukin 15)
- IL15RA (interleukin 15 receptor subunit alpha)
- IL33R (interleukin 33 receptor)
- LEFTY1 (left-right determination factor 1)
- MAP3K4 (mitogen-activated protein kinase kinase kinase 4)
- MMP14 (matrix metallopeptidase 14)
- MMP26 (matrix metallopeptidase 26)
- NCR2 (natural cytotoxicity triggering receptor 2)
- NOVA1 (NOVA alternative splicing regulator 1)
- NPPA (natriuretic peptide A)
- PDGFRB (platelet derived growth factor receptor beta)
- PTGES (prostaglandin E synthase)
- PTGS2 (prostaglandin-endoperoxide synthase 2)
- SLC3A1 (solute carrier family 3 member 1)
- SLC6A11 (solute carrier family 6 member 11)
- SOD2 (superoxide dismutase 2)
- SPN (sialophorin)
- TCEA2 (transcription elongation factor A2)
- TNC (tenascin C)
- TNFRSF4 (TNF receptor superfamily member 4)
- TWIST1 (twist family bHLH transcription factor 1)
- VCAM1 (vascular cell adhesion molecule 1)
- VCAN (versican)
- VWF (von Willebrand factor)
- WAS (WASP actin nucleation promoting factor)

Gene set: 18692832-Table1
Study: PMID:18692832
Link: http://genesigdb.org/genesigdb/signaturedetail.jsp?signatureId=18692832-Table1
